# EZH2 (enhancer of zeste 2 polycomb repressive complex 2 subunit) (part 1 of 9)

Organism: Homo sapiens
Source: GTRD 20.06
Method: at least one ChIP-seq meta-cluster of the factor in the promoter, -1000 to +100 bp from the transcription start site

Bound genes (23478):
ENSG00000234589, MTNAP1, KIAA1549, IRGQ, ENSG00000252787, HMGB3, LINC02299, SNHG18, ENSG00000249014, FZD6, ENSG00000255213, MIR208B, AL133330.1, CCDC162P, ZNF385D-AS1, GPR50-AS1, ABLIM2, AL122125.1, ENSG00000233885, ABCF1, ENSG00000215811, GALNT9, PCNX4-DT, ALOX15P2, CYP4F22,
RNU6-739P, ENSG00000254973, HMGB3P10, MIR3185, MPV17L, AL359710.1, DENND4A, ENSG00000230084, SLC44A4, MDFI, HTRA4, AC112236.2, TMEM271, CRTAM, MACF1, ENSG00000213178, ADGRE5, VNN2, H2BL1P, RNU6-999P, SHISA3, DNAJB13, MIR302A, KRT8P12, DIPK1C,
LOC100420084, ENSG00000279517, EXT1, GOLT1A, UHRF2, S100A10, ENSG00000273398, ODF1, SKOR1, POU2AF3, CPSF1P1, PIK3R3, ECE2, ENSG00000248641, ITGA2B, DELE1, ODAD2, TBXAS1, JOSD1, AC136698.1, RPS15P5, IGHD3-9, RAPGEFL1, RASA3, ARSG,
METTL21A, RFESD, RPL21P45, ENSG00000234287, PARM1, NPY1R, MAGED2, NUDT5, RNU6-1008P, AC006538.3, RCOR2, ENSG00000274637, CTTN, LINC02889, HERC4, AC116337.3, C11orf68, KCNC4, ITGB6, AQP7, MT-TL1, MRPS9-AS1, MMP24, POLG2, FGF19,
UBXN2A, ENSG00000225478, LINC02120, ENSG00000259493, WIPF2, IL21R, ALPK1, NDE1P2, LEF1-AS1, FLJ46284, SCG5-AS1, USH1C, TDRD1, RNA5SP137, AC025284.1, REEP6, ENSG00000268723, SNORD70B, PARVG, AP3B2, RPS2P52, PROZ, DLL1, AL031710.2, HOXB4,
NAGS, VOPP1, AL691515.2, RNU5A-5P, MIR5589, MIR4802, MIR495, PSEN2, MSRB3, RUSC1-AS1, ENSG00000226183, AC090116.1, CHST3, ENSG00000267325, CDK2AP2, ENSG00000231723, LINC00973, CCR7, ENSG00000250560, ENSG00000279697, INTS8, LHFPL3, RNU6-45P, IGFN1, WFDC2,
CCDC134, HES1, WDR93, CNGA3, AC079226.1, AL513323.1, MIR3925, CANX, DGCR8, CAPN13, CYP3A43, HACD1, ENSG00000256424, MIR10B, AC243967.3, ZFC3H1, ENSG00000213204, RPL23P3, C9orf72, AC106895.1, ANKLE1, CCDC181, CPZ, ENSG00000236616, NLN,
ENSG00000231082, GRHL2, ENSG00000279284, CENPV, ENSG00000231712, LOC105375115, PLCB3, AC064834.1, AC104445.1, ZNF25, HLA-F-AS1, MIR196A1, ARMC10, HOXB7, SLTM, ZC2HC1C, ENSG00000224441, ARL2BPP5, PLXNA4-AS2, DNMBP, IGLV4-3, ENSG00000271423, ENSG00000254906, ENSG00000228941, SIX1,
ENSG00000261007, XDH, PHYHIPL, LINC02615, MIR7-2, ENSG00000255666, FSCN1, UQCR11, RN7SL299P, SLC17A3, AGRN, CDK9, PID1, THY1, MIR3659HG, RNU4-87P, ENSG00000236445, AC122719.2, TACSTD2, TGM6, CLDN23, ENSG00000232098, ANKRD11, NSG1, SPINT1,
OCA2, FBLN5, LUCAT1, LINC02901, OASL, NMU, ZNF672, ENSG00000214330, HHEX, SNIP1, LINC03121, JPT1, ENSG00000268186, STAM2, AC005550.1, RPS19BP1, TMTC4, PIGS, DTX4, ENSG00000232554, RNU4-61P, TCN2, KRT6A, GCSAML, AIDAP2,
LOC100421308, IMPDH1P10, TNFSF11, CPAMD8, RBP4, TIAM1, ITGA8, FOCAD, ITGA4, ELFN1, SEC14L4, LOC644456, LINC01549, ATOH7, AC073626.1, THAP5, FLVCR1, ABCC3, ENSG00000279617, SIRT1, ENSG00000228262, GAPDHP47, OR4K2, OLIG2, ENSG00000276055,
ENSG00000279878, PROCA1, BPI, SOCS6, AC026191.1, ZNF653, CGGBP1, AP001178.1, NXT2, MIR3663HG, SLC5A2, LINC01964, AC131956.2, AL365258.1, GPD2, ENSG00000232979, FSAF1, EIF3H, PRIMA1, AC012409.1, LOC375196, EIF3EP3, ZFAND2AP1, IMPA1, ENSG00000227634,
LOC107986448, TUBAP13, AC025810.1, RPS20P20, FGF12-AS2, MIR1205, SYMPK, GDF2, ENSG00000280890, LINC02268, PHLPP2, DUX4L28, APBB2, SNORD95, TOLLIP, AC027682.6, LRAT, DNAJB6P6, AC010719.1, ENSG00000280649, ARHGEF26, DRD2, ADAMTS6, AC254633.1, FH,
CPXM1, ENSG00000241592, GPNMB, MIR516A2, OR6K4P, ENSG00000235495, FBXW5, WNT3, ENSG00000228007, RPL23AP61, TRBV22-1, AC027031.2, ARHGAP28, AL356488.2, SGTA, VPS45, AC026202.3, MMRN1, PCDH19, HID1-AS1, NBPF12, SYNDIG1, UGGT1, BAALC, MAPRE3,
NOS3, DNAAF10, SPMIP11, PAFAH2, KMT2CP3, TMPO, ENSG00000232768, DPP6, ZNF592, RN7SL111P, MRPS33, NHLH2, LINC01365, D2HGDH, HR, ENSG00000243116, CRHBP, RNVU1-1, SREK1, C1QTNF7, ENSG00000204652, KLHL17, LOC102723786, MAP3K7, WNK2,
ZNF569, GAS2L1, RSAD2, PRR25, LOC124906712, WDR74, TNS2, AC007996.1, USP34-DT, MIR1302-7, CREG2, DCAF17, AL591845.1, TMC5, HCST, LINC03046, ENSG00000233352, PGBD3P4, TMEM160, CCDC140, MED15P5, CTR9, RNA5SP124, CYP26A1, AP2M1,
LOC100128093, RNF40, QRSL1P2, TOMM20P2, EFNA3, TTLL6, AGO4, TRPM7, ZNF250, RPS12P18, DPP10, ENSG00000228354, TMEM68, AC099786.3, FAM110A, GOLGB1, DDAH1, AC092802.3, PDCD2L, ZNF18, PCARE, LRRN4, ENSG00000227508, PRRX1, DCLK1,
LMO7-AS1, RBMS3, RNF4, ENSG00000234281, AC137894.1, EMX2OS, LOC100419755, SPATA6L, CSNK1A1, AL035420.3, SORBS1, MIR135B, LAMP3, SERPINA1, LINC02172, C1orf185, CASC23, ENSG00000271086, RPS2P14, LINC01192, LOC124904756, PPL, PTH1R, UBE2B, NUCKS1,
MGAT4EP, MRPL20, MIR567, PAQR9-AS1, ENSG00000251553, UQCRB-AS1, AC007656.2, OXSM, SNCA, SLC40A1, SP5, MIR7852, LINC00943, KLF8, COG8, LINC02610, RNU6-488P, CACNB2, BCAS3, AC091849.2, ENSG00000237298, OR6K6, IL36RN, KRT8P18, AC091588.2,
CST5, TRIP12, C17orf113, ASB2, ENSG00000004866, SCN8A, MEGF8, PLCL1, BTBD19, ENSG00000267446, ENSG00000230832, NR1H2, IL13RA1, ZC3HC1, PKDREJ, NCKAP1L, LINC02641, EXOC3, ENSG00000280086, AC005606.2, PPP1R12B, ZNF710, ENSG00000244283, ENSG00000228111, CSN3,
ENSG00000224911, ENSG00000163602, CORO6, AC111194.1, SUCO, ENSG00000269547, GCNAP1, MRPL22, ENSG00000232044, MARCHF10-DT, ENSG00000251078, RTL1, LKAAEAR1, TAF1D, SNRNP25, CHRNA5, LPIN1, RFPL3S, RPS26P22, ARGLU1, ZFPM2, ENSG00000215452, ZNF556, SNORA13, ITGB8-AS1,
LNPK, SCUBE3, MYNN, RNU6-1174P, RPS2P23, AC012368.1, Z95114.1, EVL, ENSG00000258107, AC103691.1, FCRL6, LGI2, AC026790.1, GBA1LP, ENSG00000250662, KRTAP9-4, ANGEL2, ARK2C, AFF4, MIR3154, LOC101927661, SPCS3, PSME3IP1, PKMYT1, SRP19,
RAPGEF3, AC005100.1, TMEM11, FAHD2B, AC016877.3, RNU2-10P, RNU6-32P, MPPED2, COMMD3, RNU6-111P, IL5, TTC12-DT, UNC80, LINC01607, ENSG00000259215, ENSG00000231703, ENSG00000283208, POMGNT1, NUP88, AL022313.3, MIR4801, ENSG00000214429, MIR1253, VGLL4, ENSG00000279363,
RECK, AL008721.2, ENSG00000280352, UBN1, C6orf58, ARHGAP10, LOC101927495, ENSG00000226843, AC087430.1, AC009486.1, SLC4A1AP, AC079362.1, SLC24A2, NPVF, ENSG00000234315, SLC4A4, SLC6A1-AS1, ZNF22-AS1, MARK2P4, ANKRD52, LINC01293, HESX1, CAV3, LURAP1, DDIAS,
ENSG00000234695, DTWD1, KRT33A, USP6, CNKSR3, ENSG00000224666, SORCS1, USP49, IFNA4, RAET1M, LOC729254, RPL21P25, UNKL, POT1, ENSG00000237217, DENND11, KRTCAP2, GJC1, DNAJC1, AF111167.1, RNU6-1114P, AC025752.1, CCDC13, EPB41L2, FAM153CP,
AC009560.1, ENSG00000224493, ENSG00000240107, CD96, OR5M3, MRPL9, NRIP1, AC242426.2, MIR924HG, ENSG00000262322, UBE2E2-DT, AC022916.1, TMEM168, RBM46, ENSG00000231150, ENSG00000223982, MTHFD1, MIR4439, GCAWKR, CDH15, ENSG00000242285, MBD4, STK32A, MED28, TMEM185B,
LINC02829, MIR1246, IGHJ6, RN7SKP55, SEC14L5, HEATR5B, AC109462.1, AL662889.1, ENSG00000258846, IQCF3, SERPINA12, USP33, CEP95, ADAM9, INTU, SMARCD1, POU4F1, ENSG00000248740, LINC00385, RFC2, SNAI3-AS1, LINC02272, SPATA19, LOC102724446, ENSG00000242960,
SLC7A2-IT1, ENSG00000250519, RAP1GDS1, ENSG00000249433, CENPI, FHL2, LINC01634, CARD14, LAPTM4B, AC023595.1, STAT1, OR7E108P, ENSG00000272562, MTOR-AS1, AP005131.7, LINC00616, SERINC5, MIR124-1HG, AC068196.1, SLC26A9, POLR2J4, MIR4804, SMOX, OR1E3, IGLV1-41,
BTLA, SLCO3A1, PDE11A-AS1, MCF2L2, TRANK1, AC092813.1, DNM2, ENSG00000238162, HHIP-AS1, EIF3K, NSA2, PIAS2, CHRM1, MAPK14, CCDC85C, ARVCF, POU3F2, AL161793.1, PDZK1, RANBP6, MORN3, BARHL2, INTS7, TIGIT, PTER,
NUDT18, H2BC17, CPB1, CA13, RASGRF1, ENSG00000253266, ELMO2P1, RNF112, CEDORA, RPL17P21, ENSG00000279602, COL9A1, RNF141, PNPLA3, AC010680.3, CALM2, SDR42E1P5, AC068675.1, MRPL2, GLTPD2, ENSG00000237670, TRO, NKX6-2, LINC00334, ENSG00000245694,
AC080075.1, AC072062.1, ERGIC2, AL357078.1, THAP7-AS1, ENSG00000230415, MTND1P34, ASPSCR1, AC079584.2, Z82185.1, NANOG, MIR578, OR4D6, AL359636.2, MDK, PLEC, U62317.3, AC100791.1, LRRC26, NALCN, PIGM, RSPH4A, STT3A, ENSG00000231612, LOC100418961,
CCL24, ARHGAP25, ENSG00000248128, ENSG00000213430, HLA-C, SYT15B, AL135908.1, AC010319.5, SMCO4, LY6L, AC124067.1, ENSG00000267598, RNA5SP54, SPANXB1, MRPS18A, LINC02425, AC245052.7, AC009292.2, ST8SIA1, ENSG00000270778, CYTIP, AL157817.1, HES4, LOC124909376, CCL18,
SLC15A3, RPSAP62, FUT4, PLEKHH1, RNU6-363P, DNAAF11, AC022706.1, ANKRD65, DNAJA1, NEUID, SLCO4A1-AS1, ENSG00000237438, FCSK, TMPRSS11A, PPARGC1B, PFKL, AL121820.2, SH2D1B, ENSG00000253421, AC003101.2, KIFBP, STX5-DT, SPTAN1, CARD8-AS1, ENSG00000270673,
ULK4P2, DPM1, ENSG00000248824, AC092675.2, ENSG00000227432, HIPK1, HDAC9, AL592464.1, C1QL3, PGA5, ENSG00000267001, ENSG00000235790, ENSG00000183432, SH2D7, PDPN, LOC100421165, TMEM25, SULT1C3, CCDC177, LOC124904812, ENSG00000264668, CBX7, BICD1-AS1, ENSG00000233870, CCND3,
ZNF644, RNU7-161P, AK5, LINC01381, PDCD10, TIGD1, UBE4A, IRF5, ZDHHC17, KCTD3, Z97200.1, EML4, OPRD1, ABTB3, ACTR8, AC062039.1, ENSG00000272154, HMGCS1, RPL26P13, AC012213.4, AC084018.2, PCED1B-AS1, ARL6, PLXNA1, ENSG00000251151,
RN7SL738P, APCDD1L-DT, VIT, SNORA20B, OTOP1, ENSG00000271616, IPMK, H3-3B, SERHL, OTOL1, SULT1C2, COL5A2, SDHB, LRRC52-AS1, ENSG00000226040, ENSG00000237645, ENSG00000279711, ENSG00000223528, MTCYBP21, KIAA0513, CFAP95, AC010271.2, LRIF1, RN7SL178P, LOC124900269,
MT-CO3, TTBK1, PHRF1, PADI6, ZBTB42, RN7SL304P, SBK1, ETHE1, INF2, ACOT7, ENSG00000258402, PPP2CB, ENSG00000279146, IL17D, RPS3AP40, SNRNP27, ENSG00000274617, TRABD, PRDM7, LRRTM4, RPL21P33, ENSG00000204709, FBRS, MIR520C, CCL4,
FZD10-AS1, ARHGEF4, IRF2BPL, TAFA4, AC006058.3, ENSG00000233644, ENSG00000204121, ENSG00000259280, ENSG00000263343, ATP2B2, IRX1, IL6-AS1, SLC4A7, RHOC, AC120024.1, PPP2R5C, AC034206.1, SPEN-AS1, VAT1L, HSPBP1, ENSG00000227241, AC003982.1, AL589765.1, IFITM5, AC093620.1,
LINC02353, SLC4A10, CCT6A, ENSG00000264058, UGT2B11-AS1, RBM11P1, ENSG00000217801, GNPDA2, PELATON, SNRPB2P1, ENSG00000236262, ENSG00000258692, BRSK1, AC109462.3, LURAP1L-AS1, PRAC1, ENSG00000250522, AC145141.2, ENSG00000266774, LOC100422687, SLC9A1, H2BC13, ITGA2, ENSG00000250667, LOC124906381,
CCDC169-SOHLH2, AC010997.2, C14orf39, ENSG00000236476, LOC127814295, NGLY1, AC004801.5, BMP8B, GPN3, E4F1, MPDU1, TMEM235, OR1R1, TFB1M, ENSG00000259144, GSAP, HS3ST3B1, RN7SKP164, BNC2, LOC124900891, ENSG00000228019, ABCC8, ENSG00000234232, CD99L2, SLAMF8,
AC017116.1, GPX5, EFEMP2, MYOM3, SPATA20, RNU6-1147P, SLFN14, MIR4513, MT1X, LIPE, HSPB8, SLC9A9, DPF3, ENSG00000267332, DKK2, ELAVL2, ENSG00000279598, C1orf74, ENSG00000275210, SEMA7A, ENSG00000205716, BAIAP2L1, AC078846.1, GBX2, ENSG00000236606,
PPFIBP1, ENSG00000185960, IGHD1-26, LINC03009, AL021578.1, ZNF793-AS1, PAGR1, ENSG00000226242, LOC100128655, LINC00847, LOC124904153, LINC01310, SKP1P4, TMEM181, ENSG00000273674, LAX1, ZBTB34, TRAJ55, WNT1, ENSG00000186301, ENSG00000206145, FGD5P1, AC080013.6, AC002511.1, AC003986.3,
SH3PXD2B, RPL31P24, GCA, SOD1P3, MTERF4, ENSG00000248374, MC2R, DPY19L2P4, LZIC, JMJD4, ABHD1, IL12RB2, LINC01361, MTND4P26, ACSL1, MSX1, ANKRD44, AL139288.1, IGLV2-33, FBXW7, LOC105369728, ENSG00000196242, LOC105374428, TRGVB, ENSG00000229259,
LPAR2, MT-TH, ARHGEF3, ENSG00000254596, CCHCR1, H3P41, ENSG00000253899, AC009041.1, RPL23AP54, PROX1-AS1, ENSG00000235289, ZSWIM8, CCT6B, REG1A, DAB2, TOMM20L, PAK4, RPL7AP73, ENSG00000239969, RNU6-112P, ELP3, RNU6-920P, SLC27A2, AC115099.1, NUP210,
HMGN1, ZNF860, MIR4320, MLLT3, SLC30A5, C1QTNF2, AL139246.1, SNPH, AC008743.1, ENSG00000214869, MUTYH, AL512380.2, SLC9B1, PCGF3, PLVAP, ENSG00000270342, AL022310.1, AC004637.1, ABHD6, RFX6, CHEK2, AC106712.1, ENSG00000250282, ENO1, RGS8,
CCDC180, AGMAT, STPG2-AS1, TCF24, AC092924.1, ENSG00000233786, CD99P1, ENSG00000262920, SHQ1, AL365356.1, AC079793.1, PRPF4, LINC02875, COQ10B, ENSG00000258653, ENSG00000227368, TM9SF3, LOC400622, ENSG00000232334, B3GNT4, IRX2, AC063977.6, ENSG00000261439, ENSG00000229016, ENSG00000233975,
AL589765.2, WTAP, OTUD4, CIB4, KRTAP27-1, ENSG00000268222, LINC03062, MOGS, LINC02884, HOMER3, ENSG00000238290, DSC2, PCGF6, ZNF580, IFT56, DMRT2, TRAV24, GATAD2A, AC021439.1, RUBCNL, PHB1P14, CD59, C17orf75, ULK1, TMEM14C,
POLE4, SPOP, KATNB1, HSPBAP1P1, NFASC, MIR323A, ZNF461, ENSG00000240995, FNBP1, ENSG00000222397, AC103808.3, PHYHD1, TRIM51, MLLT6, STAU2-AS1, SLC60A2-DT, ENSG00000229758, SLC1A2, AJUBA, ENSG00000249072, CENPC, WNT9B, ACAA1, ENSG00000224857, KRT7-AS,
PGAM5, KRT36, SNORD54, NAE1, NISCH, SPART-AS1, RHCG, SLC25A39, PHYHIP, APOOL, AC104662.2, RNF19B, SNHG12, ATP8B2, ENSG00000236677, MOS, RNU6-26P, ZCCHC24, NRGN, TRH, MIR3188, ARHGAP27, ATXN7L1, AC016737.1, LINC02868,
AC074050.2, ENSG00000230980, ASAP2, FAM237A, ENSG00000224078, HS3ST2, ENSG00000272282, CRABP2, AC080162.1, LINC01398, GPR199P, THBS1, TOR3A, ENSG00000240219, QKI, C3orf70, MZF1, LINC01757, PHLDB3, DNAH8, ENSG00000279778, FNDC1-AS1, B4GALT2, CYP2A7P1, ENSG00000232494,
NUP50, MIR4479, PRPF6, LOC100422013, MIR155HG, AL365205.4, AC020980.1, MAB21L2, GPR18, YME1L1P2, AC091212.1, ENSG00000227745, RNA5SP29, MTCL3, SLC25A51, RUFY4, ST3GAL1, USP30, LSM14A, MRPL19, PCGEM1, AQP5-AS1, DEPDC1, ENSG00000275312, SLMAP,
ZNF565, RPS14, MIR875, PTPRZ1, IARS2, DAAM2-AS1, NPBWR1, LINC01877, TNC, LRRC75B, CORO7, SLC1A3, MIER3, CDK11A, CDC14A, ENSG00000236698, TNXB, DYSF, GAL3ST4, HIPK3, EXPH5, FAM13C, RBM5, ATOH8, PSMG4,
DUTP6, CRYGC, AC017104.3, DDHD1, ADIPOQ, RNY4P13, ENSG00000236099, HK1, SYT1, HNRNPA2B1, PABPN1L, IGHD5-18, AC098934.4, DNASE1, GLYATL1P1, AC018926.2, LINC01565, ENSG00000236686, AF067845.1, LOC100533727, RN7SL681P, LOC100533631, MIR3130-2, ENSG00000228804, MIR6080,
MT-TT, BICD1P1, RN7SL283P, ENSG00000220256, MAP6D1, AKAIN1, OLFML2A, RIMS1, ATG101, DDX60L, ENSG00000229186, ENSG00000277143, HYCC2, ZC3H13, SMIM3, AC136777.1, PCYOX1, NLRP10, ACTN1-DT, GALR1, ENSG00000231565, CFLAR, BCL6B, ENSG00000231292, RPL10AP6,
DHCR7, TRIM59, LINC00466, SLF2, ENSG00000251292, ST18, ENSG00000271137, SSTR2, RN7SL116P, PPP1R36, ENSG00000279631, AC025287.2, KIF22, SDHA, MTDH, KMT2D, EIF4EBP1, OR6M1, HOATZ, DOCK10, HPS5, ENSG00000278592, ENSG00000282836, AC079031.1, ENSG00000279131,
ENSG00000274059, ENSG00000236411, ENSG00000274864, ENSG00000233962, ENSG00000250061, ANKRD55-AS1, AL359771.1, OSBP2, ENSG00000236533, RNU5E-4P, AC016700.3, TSPEAR, RNU6-1296P, GYG2P1, FOXB1, AC080038.2, FGF17, ENSG00000257048, ENSG00000250403, ARL10, AC138466.1, ALDH1A3-AS1, ENSG00000228358, LRCH2, MIR1244-3,
ATG12, ADPGK-AS1, ARHGAP21, MNMIP1, ENSG00000270393, BEST3, AC092327.2, AL360182.2, ARID1A, ENSG00000236229, AF038458.2, TRAJ6, AC104417.2, PAX8, PRDM11, GNAO1, PROSER1, NUP205, TRPV3, ARHGAP12, LINC01586, CTSH, ANO3, ENSG00000277809, AC016738.1,
MT-TA, CASP7, LINGO3, LOC107984948, ILKAP, AC018495.1, AL359706.1, AC111152.2, HCFC1R1, KIAA1217, AC005823.1, POPDC1-AS1, CEACAM4, VAT1, SFRP2, IFT70B, ENSG00000275981, ENSG00000226886, ENSG00000176659, ADRA1B, P4HA3-AS1, TCERG1L, ENSG00000224702, CAPN9, CHCHD7,
TBC1D24, DLK1, SRCIN1, MIR6892, RPS24P17, ENSG00000259489, AEBP2, KLF2P2, ENSG00000225678, NUDT21, WDR37, OR12D2, RPS17P6, GLB1L2, FMNL1-AS1, RN7SKP48, ST8SIA5, LITAF, GPR26, NAA50P2, MIR4281, ELOA, LARGE1, ACER1, CGN,
NBPF25P, LOC101927793, HSDL2, MAPK1IP1L, ZC3H7B, ARHGAP15, MIR142HG, ENSG00000224680, CHST9, ENSG00000229498, ENSG00000242816, ENSG00000280215, MATN3, ENSG00000280254, PALM3, ENSG00000271526, LILRB3, LOC105372441, HCG25, TTI2, BPIFB6, MIR3116-1, SDC3, SUPT3H, RYK,
SIAE, DRAXIN, HNRNPR, ENSG00000253553, RAB44, CYP4A43P, FCGRT, SOX9-AS1, INPP4B, DNMT3B, IL1R1, SAA3P, PEG13, TMCO4, MIR522, TTC29, LINC02709, AL391262.1, ENSG00000213478, AC093838.1, ACTRT3, CENPH, FFAR3, OTX2-AS1, RPS20P28,
CRYM, CCNY, BIN2P2, TNFRSF10C, ENSG00000248160, LINC00613, ENSG00000231032, ENSG00000239293, IGKC, C1orf35, PDCD6IP-DT, ENSG00000276397, RNU6-890P, RNY4P3, HLA-DRB6, KRT80, HOXA3, ENSG00000224263, LOC100967223, IL17F, PEX5, IFI16, AC026740.1, LOC100419913, KPNA1,
AC093879.2, SNORD65B, ENSG00000225675, RAB9B, STX4, FBXW9, ENSG00000280309, PRDM2, ENSG00000225122, RNU6-436P, ENSG00000205412, ENSG00000255519, TUFT1, AC068790.9, ZNF436-AS1, ARHGAP23, SNORA37, MIPEP, PRMT3, MSLNL, ENSG00000234425, SNORA3C, ENSG00000215878, LNX1, AC026124.2,
DCAF5, RNF6, TACR1, CYP1B1-AS1, NEK3, ZBTB7A, B4GALT1, AC034229.4, ENSG00000279013, SPIC, ENSG00000215478, ERBIN, LOC124900217, GAU1, AP5B1, PLCB4, LINC02932, SLC41A3, AC084116.1, HPN, AC112219.1, FAM120A, PCBP2, IMPG2, H2BC8,
PPDPF, MT-TG, TSC22D2, SNRPA1-DT, ENSG00000279117, MAPK9, ENSG00000238837, RMP64, CCDC172, UBP1, LINC00989, RUSC2, RNA5SP145, RNA5SP181, ENSG00000274468, RPL39L, SMAD1, MRPL48, MIR3646, ELP2, NRDC, ENSG00000279415, ENSG00000226196, ZFHX3, WASHC4,
LINC00499, ALOX15B, HOMEZ, MTCYBP8, ENSG00000225156, CD300LD-AS1, L1CAM-AS1, SERF1AP1, KLHDC9, GNAI2, GGA2, LINC01886, MYH6, LZTR1, GSTM3, CAMK1D, THSD1, ENSG00000283065, GOLPH3, ENSG00000267278, ENSG00000271195, CLMB, COL4A2, SLC36A1, LINC02706,
ITPRIPL1, MTND4P9, ENSG00000260991, ARSF, CELP, TRD-AS1, LOC124900557, ZFHX4-AS1, PCNX3, AL672277.1, ENSG00000230572, LY86, RANBP3-DT, ANKRD24, DUSP22, ENSG00000236386, ENSG00000226314, EIF4E1B, PRKCQ, ENSG00000214546, CCDC93, DDX60, MTUS2, ENSG00000280349, TMEM132D,
INSYN1, AC073896.4, LOC105376944, GNAL, MYL10, INIP, ENSG00000231184, ARHGEF4-AS1, ENSG00000250011, ENSG00000232799, NME1, VSTM2B-DT, AC008991.1, RUSF1-DT, TRBV4-1, FAM181A, RNU6-695P, S1PR5, RFX8, TRBV7-1, SNRPGP16, NMNAT3, HBEGF, RAB35-AS1, ENSG00000233766,
SHF, RN7SKP42, CWC22, CAMKK1, ENSG00000224400, AC079921.2, VPS13C, PARD6B, AC106822.1, PAN2, URB2, RPPH1, FBXL6, AC092168.1, MIR6829, FOXE3, CALM3, DMBX1, RASGRF2, ENSG00000234219, ENSG00000223721, AMH, NUDC, AC005244.2, LNCPOIR,
LINC02470, TAAR2, POLR2K, ENSG00000229830, SP7, RNF125, ENSG00000277565, PXDNL, EPX, MKRN1, ENSG00000271266, LINC00620, NKAIN1, FAM89B, ENSG00000236762, CKS1B, ENSG00000267315, ENSG00000267188, WIPI2, FAM219B, HMGB3P22, ADAM2, CLDND1-AS1, RPLP0P4, SYT6,
CCDC18, FBXO32, KDM2B, ENSG00000272442, CCL20, EFHC2, ENSG00000226954, CTXN3, AF186192.1, MAN1A1, TMEM252, HCRTR2, HAP1, PGF, SYNE3-AS1, SPAG7, MYO1B, PROKR1, PPIG, CPDP1, TMCO2, MIR3663, ENSG00000197536, MTCO3P12, BPIFC,
AC103855.3, FOXJ2, TRAV13-2, KIR2DL3, ENSG00000274721, EFNA2, LINC02037, RNU6-1098P, LINC02730, AC010735.2, PCDH17, ENSG00000251974, DCP1B, PGAM3P, RTP1, ATP6V1B2, LOC105379030, ENSG00000226240, COA5, RNU6-827P, ARL1, ASH1L, SMYD2, ENSG00000236360, MROH2A,
ENC1, ENSG00000224664, AL137060.3, RASGEF1C, ENSG00000228935, AC139887.3, GALNT17, HSDL1, SCAND1, TLCD1, ARRDC3, WDR24, EPOR, AC093523.1, TLE7, KLHDC8A, MARCHF10, RNU7-47P, ENSG00000272921, EPB41L4B, ENSG00000260233, PLD6, MSGN1, TLR1, RNFT1-DT,
ENSG00000270330, ENSG00000137843, ENSG00000224928, ENSG00000276233, ENSG00000255606, SNORD5, SLC4A3, RNU6-487P, ENSG00000253379, ZCCHC18, RNA5SP122, TPSP1, LINC01315, PROK1, AC087565.2, AP000864.1, AP1S2, AL121672.1, AC127496.5, SMIM12, DTX3L, S100A7A, ENSG00000224427, AC148477.2, SERPINB12,
CRTC2, IPO8, MAPK11, ZNF213, IGBP1P3, AC073641.1, MRGPRX12P, NFKBID, ENSG00000249843, AL390835.1, RNA5SP112, ENSG00000267022, MARVELD1, AC027801.3, RNF224, ENSG00000214559, RGS16, TM4SF18, LRRC71, TUBB4A, RNU7-175P, HMGB1P5, AL592424.1, ENSG00000227438, ENSG00000224795,
BCAS4, FLT3LG, ENSG00000151327, LOC101927687, LINC01235, MYL12-AS1, ANKRD6, STC1, SAR1B, KASH5, PARP11-AS1, SCAP, AC005537.1, MIR3619, ENSG00000228687, RNU6-1041P, AL132855.1, CABLES2, TUBB2A, C1GALT1C1L, YAF2, MTCYBP42, SLC5A7, RXFP1, LGR6,
SLC34A1, LINC02473, AC105227.1, MIR346, CCDC71L, ENSG00000204860, LINC01822, ENSG00000233058, CTH, ZDHHC14, KCNQ5, ENSG00000226048, MIOS, ENSG00000280987, ENSG00000167807, CCDC63, ENSG00000213561, SSBP3, MTRF1, CCN4, SHFL, BANF1, AC053503.4, TRAJ3, MERTK,
CEACAM21, ENSG00000277502, IFNGR1, SWT1, ENSG00000266913, DNAH5, AC084809.1, AC021506.1, CIAPIN1, GFPT1, PSMB2, SOCS2-AS1, ARHGAP40, ENSG00000249956, ENSG00000225979, FANCL, ENSG00000260443, CARTPT, LRRC37A7P, SEPTIN11, XKR4, HDDC3, ENSG00000283580, AC073429.2, TRIM31,
PWWP2A, KDM4C, RPS3A, ENSG00000271192, GREM1-AS1, ALDH4A1, ENSG00000248767, TRAV8-3, ELOVL2, PRMT2IP, RALGAPB, SPATA1, RSPO1, ITGB2, DAPK1, RIF1, ADAM23, ATXN7L3, TRAV8-2, CACYBPP3, AC002101.1, RNU6-570P, RPL18AP4, SDHAP1, LINC02751,
ANKRD11P1, ENSG00000144455, NTM, ENSG00000283224, RNU6-451P, C9orf85, SLC5A6, AC073050.1, MIR378B, LINC02261, ENSG00000248903, NXPE1, LOC101928446, MPEG1, PGLYRP4, AP005120.1, ENSG00000270654, MRNIP, AGXT, EXOC6, SMPDL3A, RPLP0P2, AL590068.2, AL160291.1, KRR1,
ENSG00000250045, TENT4B, HABP4, FAM242A, MELTF, BRS3, UTP20, HOXD10, ENSG00000224963, UMLILO, ENSG00000271071, ENSG00000264443, MIR5100, ENSG00000271894, EWSR1, SLN, SLC14A2, MIR3119-1, PRSS22, ENSG00000274265, TUBA1B, RN7SL863P, ENSG00000276107, KDELR1, AC021549.1,
FGF2, TCAM1P, MIR526A2, ENSG00000228034, ZEB1-AS1, CNNM1, LINC02762, PHF12, ARRB1, ENSG00000250839, MIR6860, LINC02907, PIK3IP1, CELA3A, ENSG00000278487, GPR179, AC022431.1, RNU6-596P, NMD3, ENSG00000265356, GBA2, ATR, C10orf67, ENSG00000249006, ENSG00000280141,
AC134312.4, RNU1-94P, SYNJ1, CLCA4-AS1, IGKV1D-42, ACP7, ENSG00000159247, AC026495.1, ULBP2, SMIM15, PDC-AS1, ENSG00000229782, AL096677.2, LINC01969, CCNP, ENSG00000265897, LINC02920, ETFBKMT, ENSG00000223475, NFATC1, LAP3, MXRA7, OTX1, LOC391768, GRIN3A,
MIR1275, TXNDC9P1, AC006449.6, AC004069.1, CAPZA1, ADM, CCL23, LINC02369, ZMAT4, KRT78, HS3ST6, CYP2U1, NDUFAF3, KLHL14, ROBO2, DSCR8, PATL1, PPM1L, TIFAB-AS1, MIR5691, SDCBP, LINC01708, COL19A1, PSMD6, GLT8D2,
DNAJC4, RPL7A, RPL14P2, ENSG00000249742, MSL1, AL513327.1, ENSG00000273373, ELOVL1, AL365181.3, LINC00112, FCRL5, CTBP2, GPX7, ENSG00000255508, CYP2S1, CAD, PDGFB, AC009407.1, SSBP3P6, EN1, NCKAP5-AS1, FGF20, ANKK1, RAB17, KCNF1,
BCRP3, AL390816.2, RBM5-AS1, PCDHGC3, FAM78B, 7SK, ENSG00000273796, GPR15LG, ZIC2, THRA, EBLN2, HMGB1P44, IL20, ENSG00000242176, AC010999.1, ENSG00000256028, ENSG00000250500, AL159972.1, ENSG00000214041, KRTAP12-1, LINC02245, ZC3H8, CFAP69, LINC00354, SLC29A1,
GAA, ENSG00000233108, AJM1, ENSG00000230068, MOSMO, COL4A1, MSH5, TPSG1, IGKV2D-38, ARHGAP31-AS1, RNU2-17P, TAF1B, MIR152, UGDH-AS1, TLCD4, MPP1, HNRNPA1, FBN2, TDH-AS1, ENSG00000258956, AL049536.1, ENSG00000180803, TMEM18, LOC105371762, SP8,
ALG10, WEE1, GNAT1, C8orf88, RGL1, ENSG00000259987, DUSP4, ENSG00000228020, PURG, KCNA7, ENSG00000255330, AC097372.1, STAT5A, NRG2, LOC124904863, KIZ, COL5A1, ENSG00000272752, MGAT5B, ENSG00000235663, ENSG00000125899, ENSG00000269896, BOD1, GANC, RNU6-789P,
SOX9, LILRA5, AC005523.1, LINC02643, ACTN4, ENSG00000234228, RPL13P2, RNF157-AS1, AC063979.2, GVINP2, AC026316.2, TRAJ51, RPL7L1P8, SYNJ2, ENSG00000253785, AC009948.2, PWWP3B, ADCY4, ENSG00000278874, ENSG00000282024, CDCP1, KDSR, AIM2, EBLN3P, ATP10A,
RPL19P17, Z97653.1, COPB2-DT, RASSF10, SMARCD2, RNU6-40P, ENSG00000277689, SCN11A, PBX1, SAMD7, PTGS1, ZBTB4, JSRP1, MTCO1P25, EXOC3L4, ENSG00000270411, LHFPL6, SLC30A2, AL354813.1, PCBP3, RNU6-916P, FGD3, RGL3, ADGRG5, SH2B2,
RNU1-150P, SIM2, ENSG00000255513, CCDC88B, AC068790.5, TRAJ43, MT-TS2, TINAG, AC011498.1, AL450469.1, GEMIN4, MTMR12, LINC01844, RPS16P2, UQCRB, PIP4P1, ENSG00000237090, METAP1, NBEA, AFP, AC080013.4, ENSG00000276074, ENSG00000251593, CIBAR2, RN7SL420P,
OR7E109P, MTCO1P29, ELAVL3, PENK, SNORD15A, ENSG00000249743, ENSG00000270750, DPH5, SPTA1, AR, ENSG00000280684, SELE, AC118755.1, ADGRL1-AS1, KRT6B, COPS6, TKFC, LIN28B, MID1IP1, ENSG00000214145, AC078883.2, DROSHA, MOV10L1, LOC340512, ENSG00000248458,
PPWD1, DNTTIP1, DDIT4L, ZNF397, WDFY3, INSR, PSAT1, SELENOI, RPL17P12, MESP1, RPS12P5, KLHDC10, CA10, SYNGR4, ENSG00000112541, IL17RB, LINC00358, DRC5, RN7SKP179, RHOBTB1, SDC2, PPP1R35-AS1, ACTL6A, COL5A3, EGR2,
PSMC4, RN7SL150P, ENSG00000265469, GCNT2, AMPD3, FAM161A, AKR7A3, SKA2, ARID4A, ENSG00000228054, ABCG1, ENSG00000232901, ANGPT1, AL392086.1, PPP1R14B, LSM6, SYNAGE, OR2T33, MPP7, RPL5, KCND3, BLOC1S6, ESRRG, TMEM131L, AC093831.1,
PKD2, CCBE1, PYY, AL049646.1, ENSG00000280262, LINC03152, EXOSC9, TP53I13, LINC00928, SCGB2A1, AC242842.1, AC129492.2, ENSG00000226435, AL391335.1, OR13E1P, HADHA, WARS1, IKBKE, GNA14, ATP2B2-IT1, ENSG00000235219, GALNT6, IQCJ-SCHIP1, RSPH1-DT, KCNG2,
RASAL2, ENSG00000283010, CNGB1, ENSG00000234494, ENSG00000257953, CACNA1I, KANK4, CECR3, UBB, SF3B3, TFAP2E-AS1, ENSG00000250850, ENO1P3, ALX4, ENSG00000243583, ENSG00000255581, EP400, NINJ2-AS1, ENSG00000271253, AHI1, LIFR-AS1, AC023310.4, HSP90B1, ENSG00000224854, ENSG00000248161,
RPL34-DT, MEIS1, ENSG00000230119, ENSG00000251342, RN7SKP107, ENSG00000242943, ENSG00000279956, SRSF6, PRPF31, DVL1, TMEM200A, AC073094.1, SEC24B-AS1, PTPN18, LINC00208, IL5RA, AC125421.1, ENSG00000240471, CAMK2N1, ENSG00000227625, TRAJ40, MIR4512, FAM43B, AC123595.1, NIP7,
ATP13A3, ADAMTS9, VWA3B, AC026461.3, POC1A, SCD, PGGT1B, PCDH7, DHH, CASP6, ADAMDEC1, TTLL11, AC117402.1, IFNLR1, ZSWIM5, JAML, ENSG00000235968, PRB3, AC096536.2, FBP1, IDUA, AC012363.1, MAPK8IP2, ITGA5, RPL23AP31,
ENSG00000255552, LRRC75A, SIPA1L1, SLC1A2-AS2, PIM1, ENSG00000276089, ASNS, ENSG00000250417, CAAP1, CYP1B1, SYT7, ENSG00000234816, AKR1C3, ZBTB26, SNX10, ENSG00000279538, ENSG00000233583, SYT13, LOC100130331, SMTNL2, ENSG00000268922, AL139824.1, TARS2, SNORA80B, GPD1L,
MMP23B, RAB4B, AC100778.3, PLPP3, PDLIM2, EMCN, SLC17A7, LRRC59, CDCA7P1, ARL6IP1, ZBTB48, GSDMA, AC011897.1, ENSG00000228806, ZNF222, NPC2, HNF4G, ZNF407, ZNF641, RPL22P7, AL354872.2, AC064801.1, NXF1, TTC12, P2RY14,
COL28A1, ENSG00000212555, ENSG00000223353, WDR35, PTPRJ, BHLHE23, RABIF, LY9, IRS2, MFAP5, TMEM131, KCNJ5-AS1, TMEM106C, RAB3GAP2, SNRNP200, ENSG00000269590, SNX10-AS1, KTI12, LAMB3, TFAP4, RIMS2, NLRP12, ODAD3, IMP4, ENSG00000233447,
OR7E1P, MGC16275, LINC02613, ENSG00000249081, RNU4-57P, ENSG00000231100, ANAPC4, HOXC13, AC128685.1, SNX25, ENSG00000279654, ENSG00000272933, ENSG00000247993, MTTP, EEF1A1P14, MROH7, KNSTRN, MIR1197, NRP1, LOC124900209, A1BG, SARAF, STON1-GTF2A1L, ENSG00000232874, PCP4,
IGLV3-22, ENSG00000259513, SORBS2-AS1, ING5, WDR17, RASIP1, RGS9, AC011509.2, UGDH, AL365330.1, SNHG35, ENSG00000249934, DPYS, RNU6-540P, DNAJC9-AS1, IL13, RNA5SP55, ENSG00000240759, ZBTB46, LOC646548, TMPRSS11E, SESN3, DCC, ENSG00000216425, EIF2AK1,
PACSIN2, POU2AF1, NAGK, CRTC1, ZSCAN9, ENSG00000227497, CPNE9, DNAAF5, DIRAS3, HOXC4, MIR548BB, MIR6740, WNK4, RNU6-1265P, B3GNT5, MIR4739, CUL1, AC090952.2, NCAPH, SLC16A7, ENSG00000237396, FABP1, HMGN1P17, LOC105378482, ENSG00000237612,
TTC6, MT2A, DMRTA2, GARNL3, ENSG00000225742, SMPD1, LAMB2, AC116351.2, S100A13, ATP6V1C1, MSS51, TIA1, ALG1L9P, MIR6090, CSNK1G3, CAPN8, RPL6P10, PIK3R2, AL353699.1, ENSG00000255016, RC3H1, ENSG00000254240, DHX8, OR7E4P, LOC102723413
